# epidermolytic ichthyosis

Organism: Homo sapiens
Source: GenCC gene-disease validity submissions

Genes (2):
- KRT1 (keratin 1): strong (autosomal dominant, Genomics England PanelApp); moderate (autosomal dominant, Illumina) PMID:7512983 PMID:8751983; supportive (autosomal dominant, Orphanet) PMID:1380725 PMID:7512983
- KRT10 (keratin 10): strong (autosomal dominant, Genomics England PanelApp); strong (autosomal recessive, Labcorp Genetics (formerly Invitae)) PMID:16505000 PMID:18219278; supportive (autosomal dominant, Orphanet) PMID:1380725 PMID:7512983

Identifier: MONDO:0007239
